Compounds and their targets, Probes & Drugs
Organism: Homo sapiens

Ampreloxetine: SLC6A2 (inhibitor, modulator; drug target); SLC6A4 (modulator)
solriamfetol: SLC6A2 (inhibitor; biochemical pActivity 5.4); SLC6A3 (inhibitor; biochemical pActivity 5.2)
Ansofaxine: SLC6A2 (inhibitor; biochemical pActivity 6.12; cellular pActivity 6.12); SLC6A4 (inhibitor; biochemical pActivity 6.14; cellular pActivity 6.14); SLC6A3 (inhibitor; biochemical pActivity 6.31; cellular pActivity 6.31)
N-desalkylquetiapine: SLC6A2 (inhibitor; biochemical pActivity 7.92); DRD2 (biochemical pActivity 7.43; cellular pActivity 7.43)
norzotepine: SLC6A2 (inhibitor; biochemical pActivity 7.96); SLC6A4 (inhibitor; biochemical pActivity 5.21)
SEPROXETINE: SLC6A2 (inhibitor; cellular pActivity 5.38); SLC6A3 (inhibitor; cellular pActivity 5.26); SLC6A4 (inhibitor; cellular pActivity 7.32)
EDIVOXETINE: SLC6A2 (inhibitor; drug target)
serdexmethylphenidate: SLC6A2 (inhibitor; drug target); SLC6A3 (inhibitor; drug target)
DASOTRALINE: SLC6A2 (inhibitor; drug target); SLC6A3 (inhibitor; drug target); SLC6A4 (inhibitor; drug target)
NS-2359: SLC6A2 (inhibitor; drug target); SLC6A3 (inhibitor; drug target); SLC6A4 (inhibitor; drug target)
MANIFAXINE: SLC6A2 (modulator); SLC6A3 (modulator)
GUANADREL: SLC6A2 (substrate, partial agonist; drug target)
TALOPRAM: SLC6A3 (biochemical pActivity 4.36); SLC6A4 (biochemical pActivity 5.98); SLC6A2 (biochemical pActivity 8.44)
RALMITARONT: SLC6A3 (biochemical pActivity 4.56); TAAR1 (agonist; biochemical pActivity 7.23; cellular pActivity 7.23)
PD090513: SLC6A3 (biochemical pActivity 4.56; cellular pActivity 4.87); SLC6A2 (cellular pActivity 5.96); SLC6A4 (cellular pActivity 8.64)
thiazosulfone: SLC6A3 (biochemical pActivity 4.62); ADORA3 (biochemical pActivity 4.86)
MELOSMINE: SLC6A3 (biochemical pActivity 4.62); DRD1 (biochemical pActivity 4.9); DRD2 (biochemical pActivity 4.1)
PD217022: SLC6A3 (biochemical pActivity 4.71; cellular pActivity 5.35); SLC6A2 (biochemical pActivity 4.56); NET1 (biochemical pActivity 4.56)
COCLAURINE: SLC6A3 (biochemical pActivity 4.85)
SECOCULARIDINE: SLC6A3 (biochemical pActivity 4.87)
ICX5608862: SLC6A3 (biochemical pActivity 4.94)
HOMOAROMOLINE: SLC6A3 (biochemical pActivity 4.96)
PD128593: SLC6A3 (biochemical pActivity 5.0); LTA4H (biochemical pActivity 6.92; cellular pActivity 8.52)
ADRAFINIL: SLC6A3 (biochemical pActivity 5.03); PDE4D (biochemical pActivity 5.05)
N-Allyl-2-(benzhydrylthio)acetamide: SLC6A3 (biochemical pActivity 5.04)
Fluorenol: SLC6A3 (biochemical pActivity 5.05)
SK 609: SLC6A3 (biochemical pActivity 5.07); SLC6A2 (biochemical pActivity 6.53); SLC6A4 (biochemical pActivity 4.45)
PD177597: SLC6A3 (biochemical pActivity 5.12); SLC6A2 (biochemical pActivity 6.89); SLC6A4 (biochemical pActivity 5.35)
METHYLONE: SLC6A3 (biochemical pActivity 5.12); SLC6A4 (biochemical pActivity 5.02)
(S)-MODAFINIL: SLC6A3 (biochemical pActivity 5.12; cellular pActivity 5.71)
PD177899: SLC6A3 (biochemical pActivity 5.21)
PD057242: SLC6A3 (biochemical pActivity 5.23)
FLAZALONE: SLC6A3 (biochemical pActivity 5.24)
O-methyldauricine: SLC6A3 (biochemical pActivity 5.24)
(S)-VENLAFAXINE: SLC6A3 (biochemical pActivity 5.26; cellular pActivity 5.18); SLC6A2 (biochemical pActivity 6.48; cellular pActivity 6.12); SLC6A4 (biochemical pActivity 7.93; cellular pActivity 8.22)
PD177812: SLC6A3 (biochemical pActivity 5.33)
N,Ndimethyl milnacipran: SLC6A3 (biochemical pActivity 5.35)
ISOTETRANDRINE: SLC6A3 (biochemical pActivity 5.38)
OBABERINE: SLC6A3 (biochemical pActivity 5.41)
PD187272: SLC6A3 (biochemical pActivity 5.41); BCHE (biochemical pActivity 7.42)
